basaloid squamous cell carcinoma
Rattus norvegicus, Rat Genome Database disease ontology annotations

A squamous cell carcinoma that has a solid, closely packed growth of cells with hyperchromatic nuclei, scant cytoplasm, small cystic spaces, and foci of necrosis. It has overlying squamous dysplasia, rare foci of overt keratinization, and/or coexistent keratinizing squamous cell carcinoma.

Identifier: DOID:5522
Synonyms: Basaloid carcinoma
Parent terms: is a squamous cell carcinoma; is a basal cell carcinoma
Evidence codes: ISO sequence orthology

Genes annotated directly (1):
- Ptch1 (patched 1): ISO PMID:25395299
